Organism: Bos taurus
Source: Gene Ontology annotations
Aspect: biological process
Evidence codes: IBA biological aspect of ancestor; IEA electronic annotation; ISS sequence or structural similarity

Genes annotated directly (1):
- DCTPP1: involved in, IEA; ISS; IBA

GO term: dCTP catabolic process
The chemical reactions and pathways resulting in the breakdown of dCTP, deoxycytidine triphosphate.
Identifier: GO:0006253
Synonyms: dCTP breakdown; dCTP catabolism; dCTP degradation
Parent terms: is a deoxyribonucleoside triphosphate catabolic process; is a pyrimidine deoxyribonucleoside triphosphate catabolic process; is a pyrimidine deoxyribonucleotide catabolic process; is a dCTP metabolic process
